GO term: oxidoreductase activity, acting on NAD(P)H, quinone or similar compound as acceptor
Species: Homo sapiens
Database: Gene Ontology annotations
Description: Catalysis of an oxidation-reduction (redox) reaction in which NADH or NADPH acts as a hydrogen or electron donor and reduces a quinone or a similar acceptor molecule.
Identifier: GO:0016655
Parent terms: is a oxidoreductase activity, acting on NAD(P)H
Child terms with annotated genes: NAD(P)H dehydrogenase (quinone) activity (10); quinone reductase (NADPH) activity (5); NADH dehydrogenase (ubiquinone) activity (41)
Aspect: molecular function
Evidence codes: IDA direct assay; IEA electronic annotation; NAS non-traceable author statement

Genes annotated directly (11):
- AIFM2 (AIF family member 2, ferroptosis suppressor): enables, IDA (has input coenzyme Q10; has output ubiquinol-10) PMID:31634899; IDA PMID:31634900; IDA (has input phylloquinone; has output phyllohydroquinone) PMID:35922516; IDA (has input menatetrenone; has output CHEBI:193091) PMID:35922516; 5 more
- AKR1C1 (aldo-keto reductase family 1 member C1): enables, IDA (has input 9,10-phenanthroquinone) PMID:19442656; IDA PMID:20837989
- AKR1C2 (aldo-keto reductase family 1 member C2): enables, IDA PMID:20837989
- AKR1C3 (aldo-keto reductase family 1 member C3): enables, IDA (has input 9,10-phenanthroquinone) PMID:19442656; IDA PMID:20837989
- AKR1C4 (aldo-keto reductase family 1 member C4): enables, IDA PMID:20837989
- ALDH7A1 (aldehyde dehydrogenase 7 family member A1): enables, IDA (part of negative regulation of ferroptosis; occurs in plasma membrane; has input malonaldehyde; has input NAD(1-); has output 3-oxopropanoate) PMID:40233740; IDA (part of negative regulation of ferroptosis; occurs in plasma membrane; has input NAD(1-); has input (E)-4-hydroxynon-2-enal; has output (E)-4-hydroxynon-2-enoate) PMID:40233740
- CBR1 (carbonyl reductase 1): enables, IDA (has input 9,10-phenanthroquinone) PMID:19442656; IEA
- CBR3 (carbonyl reductase 3): enables, IEA
- DCXR (dicarbonyl and L-xylulose reductase): enables, IDA (has input 9,10-phenanthroquinone) PMID:19442656
- DHRS4 (dehydrogenase/reductase 4): enables, IDA (has input 9,10-phenanthroquinone) PMID:19442656
- NDUFS7 (NADH:ubiquinone oxidoreductase core subunit S7): enables, NAS PMID:8938450

Further genes annotated to more specific terms (49):
ADH4 CBR4 COXFA4 CRYZ MT-ND1 MT-ND2 MT-ND3 MT-ND4 MT-ND4L MT-ND5 MT-ND6 NDUFA1 NDUFA10 NDUFA12 NDUFA2 NDUFA3 NDUFA5 NDUFA6 NDUFA7 NDUFA8 NDUFA9 NDUFB1 NDUFB10 NDUFB2 NDUFB3
NDUFB4 NDUFB5 NDUFB6 NDUFB7 NDUFB8 NDUFB9 NDUFC1 NDUFC2 NDUFS1 NDUFS2 NDUFS3 NDUFS4 NDUFS5 NDUFS6 NDUFS8 NDUFV1 NDUFV2 NDUFV3 NQO1 NQO2 RTN4IP1 TP53I3 VAT1 VAT1L
